Organism: Mus musculus
Source: Gene Ontology annotations
Aspect: biological process
Evidence codes: IEA electronic annotation; ISO sequence orthology; ISS sequence or structural similarity

Genes annotated directly (1):
- Pkhd1 (polycystic kidney and hepatic disease 1): involved in, ISS; IEA; ISO

Further genes annotated to more specific terms (5):
Cdc25a, Gpbar1, Hdac6, Mtor, Nppb

GO term: regulation of cholangiocyte proliferation
Any process that modulates the frequency, rate or extent of cholangiocyte proliferation.
Identifier: GO:1904054
Synonyms: regulation of hepatoblast proliferation
Parent terms: is a regulation of epithelial cell proliferation
Regulates: regulates cholangiocyte proliferation
Child terms with annotated genes: negative regulation of cholangiocyte proliferation (1); positive regulation of cholangiocyte proliferation (4)
